arginine binding (GO:0034618)
Mus musculus, miEAA, GO Annotations indirect mature

microRNAs (5):
mmu-miR-124-3p, mmu-miR-129-5p, mmu-miR-146a-5p, mmu-miR-298-5p, mmu-miR-450b-5p
